Organism: Homo sapiens
Source: Harmonizome dataset InterPro Predicted Protein Domain Annotations
Set type: protein domain
Association: protein-protein domain associations by sequence similarity to domain signatures
Measurement: association by computational motif search

Genes (57):
ARHGEF37, ARHGEF38, ARHGEF7, CASK, CASKIN1, CASKIN2, CRK, CRKL, DLG2, DNMBP, DOCK2, DOCK3, DOCK4, FYB1, GRAP, ITSN2, MACC1, MCF2L, MIA, MIA2, MIA3, MNMIP1, MPP1, MPP2, MPP3,
MPP7, MYO15A, MYO7B, OTOR, PALS1, PALS2, PIK3R1, RIMBP2, RIMBP3, RIMBP3B, RIMBP3C, RUSC2, SAMSN1, SASH1, SASH3, SH3BP4, SH3D19, SH3PXD2B, SH3RF2, SHANK1, SHANK2, SHANK3, SORBS1, STAC, STAC3,
TJP1, TJP2, TJP3, TSPOAP1, VAV2, VAV3, ZDHHC6

Set: Variant SH3 domain
Link: https://www.ebi.ac.uk/interpro/entry/IPR011511
